Disease: hereditary sensory and autonomic neuropathy type 8
Species: Rattus norvegicus
Database: Alliance of Genome Resources disease annotations
Description: A hereditary sensory and autonomic neuropathy characterized by congenital insensitivity to pain and decreased sweating and tear production that has material basis in homozygous mutation in the PRDM12 gene on chromosome 9q34.
Identifier: DOID:0070153
Synonyms: CONGENITAL INSENSITIVITY TO PAIN-HYPOHIDROSIS SYNDROME; hereditary sensory and autonomic neuropathy, type VIII; HSAN8; HSAN VIII; PRDM12-RELATED CONDITION
Parent terms: is a hereditary sensory and autonomic neuropathy; is a autosomal recessive disease; is a Congenital Pain Insensitivity
Evidence codes: IEA electronic annotation

Associated genes (1):
- Prdm12 (PR/SET domain 12): implicated via orthology, IEA based on PRDM12 (Hsa)
